Disease: oxoglutaricaciduria
Species: Homo sapiens
Database: GenCC gene-disease validity submissions
Identifier: MONDO:0008759

Genes (1):
- OGDH (oxoglutarate dehydrogenase): limited (autosomal recessive, Ambry Genetics); limited (unknown, Labcorp Genetics (formerly Invitae)) PMID:28191890; strong (autosomal recessive, Labcorp Genetics (formerly Invitae)) PMID:1640293 PMID:10774994; moderate (autosomal recessive, G2P) PMID:32383294 PMID:36520152; 2 more
